Organism: Homo sapiens
Source: Harmonizome dataset GO Biological Process Annotations 2025
Set type: biological process
Association: gene-biological process associations from curated gene annotations
Measurement: association by literature curation

Genes (10):
- GCC2 (GRIP and coiled-coil domain containing 2)
- BICD2 (BICD cargo adaptor 2)
- DAG1 (dystroglycan 1)
- CAMSAP3 (calmodulin regulated spectrin associated protein family member 3)
- PEX14 (peroxisomal biogenesis factor 14)
- BICD1 (BICD cargo adaptor 1)
- BCCIP (BRCA2 and CDKN1A interacting protein)
- CLASP1 (cytoplasmic linker associated protein 1)
- CLASP2 (cytoplasmic linker associated protein 2)
- PCM1 (pericentriolar material 1)

Gene list: microtubule anchoring
Any process in which a microtubule is maintained in a specific location in a cell. (Gene Ontology, GO_0034453)
Link: http://amigo.geneontology.org/amigo/term/GO:0034453
